Organism: Homo sapiens
Source: Enrichr library PheWeb 2019
Set type: genes mapped to variants associated with a trait
Resource: http://pheweb.sph.umich.edu/

Genes (63):
CLPTM1L, SPRED1, CENPBD1P, CPZ, MYH7B, RALY, MARCHF4, IGHV3-48, DPP10, PIGU, ZNF276, EXOC2, NCOA6, CAPN8, TRPC4AP, FHIT, TYR, IGHV3-49, SPATA33, ZNF35, DPEP1, PECR, DTWD2, ZNF365, MTAP,
CPNE7, LSAMP, SPIRE2, VPS9D1, CDH15, UQCC1, SUMF1, IRF4, ETV1, DEF8, IGHV5-51, MC1R, SAMD5, CHMP1A, DBNDD1, ANKRD11, TPBGL, EHMT1, EDEM2, OR4M2, CDK10, ASIP, GRM5, ACSF3, PRDM7,
XRCC5, MMP24, ENSG00000198211, IGHV3-53, ST6GALNAC2, SLC39A14, CLUL1, CHMP4B, DRC4, MOCS3, FANCA, HOMER3, SPATA2L

Set: Melanomas of skin
